Gene set: RFX DNA binding
Species: Homo sapiens
Database: Enrichr library Pfam Domains 2019
Set type: genes whose proteins contain a domain or belong to a family
Resource: https://pfam.xfam.org/

Genes (9):
- ARID2 (AT-rich interaction domain 2)
- RFX1 (regulatory factor X1)
- RFX2 (regulatory factor X2)
- RFX3 (regulatory factor X3)
- RFX4 (regulatory factor X4)
- RFX5 (regulatory factor X5)
- RFX6 (regulatory factor X6)
- RFX7 (regulatory factor X7)
- RFX8 (regulatory factor X8)
